Relations of Homo sapiens UGT2B28 in curated interaction databases, through Pathway Commons

UGT2B28 interacts with HSPA5 (BioGRID) [PMID 33961781]; POTEF (BioGRID) [PMID 33961781]; PRKD2 (BioGRID) [PMID 30652415]; UGT2B10 (BioGRID) [PMID 33961781]; UGT2B11 (BioGRID) [PMID 33961781].